# neurocirculatory asthenia

Organism: Xenopus tropicalis
Source: Alliance of Genome Resources disease annotations
Evidence codes: IEA electronic annotation

A somatoform disorder that involves heart disease symptoms without any identifiable physiological abnormalities.

Associated genes (3):
- gnb3 (guanine nucleotide binding protein (G protein), beta polypeptide 3): implicated via orthology, IEA based on GNB3 (Hsa)
- LOC100495918 (C-type natriuretic peptide 1): marker via orthology, IEA based on NPPB (Hsa)
- slc6a2 (solute carrier family 6 member 2): implicated via orthology, IEA based on SLC6A2 (Hsa)

Further genes annotated to more specific terms (3):
slc6a3 hspa5 dbh

Identifier: DOID:11569
Synonyms: cardiac neuroses; cardiac neurosis; cardiovascular malfunction arising from mental factors; cardiovascular neurosis; Da Costa's syndrome; Effort Syndrome
Parent terms: is a anxiety disorder; is a somatoform disorder
Child terms with annotated genes: Orthostatic Intolerance (4)
